Organism: Xenopus tropicalis
Source: Gene Ontology annotations
Aspect: cellular component
Evidence codes: IBA biological aspect of ancestor; IEA electronic annotation; ISS sequence or structural similarity

Genes annotated directly (6):
- khdc4 (KH domain containing 4, pre-mRNA splicing factor): part of, ISS
- sf3a3 (splicing factor 3a subunit 3): part of, IEA; IBA
- slu7 (SLU7 homolog, splicing factor): part of, IEA; IBA
- snrnp70 (small nuclear ribonucleoprotein, U1 70kDa subunit): part of, ISS
- srrm1 (serine and arginine repetitive matrix 1): part of, IEA; IBA
- tfip11 (tuftelin interacting protein 11): part of, ISS

Genes annotated directly: part of, IEA (16):
- snrpe (small nuclear ribonucleoprotein polypeptide E)
- snrpg (small nuclear ribonucleoprotein polypeptide G)
- znf830 (zinc finger protein 830)
- zmat2 (zinc finger matrin-type 2)
- aqr
- prpf8 (pre-mRNA processing factor 8)
- prpf18 (pre-mRNA processing factor 18)
- snrpd3 (small nuclear ribonucleoprotein D3 polypeptide)
- gemin2 (gem nuclear organelle associated protein 2)
- lsm4 (LSM4 homolog, U6 small nuclear RNA and mRNA degradation associated)
- cwc15 (CWC15 spliceosome-associated protein)
- cdc40 (cell division cycle 40)
- snrnp40 (small nuclear ribonucleoprotein, U5 40kDa subunit)
- snw1 (SNW domain containing 1)
- rbm17 (RNA binding motif protein 17)
- snrpf (small nuclear ribonucleoprotein polypeptide F)

Genes annotated directly: part of, IBA (21):
bud31, c8h9orf78, cactin, cdc5l, cirbp, clns1a, ctnnbl1, ddx41, dhx15, dhx32, dhx38, dhx40, dnajc17, dqx1, gpkow, rbmx, tra2a, tra2b, txnl4b, u2af1, zrsr2

Further genes annotated to more specific terms (78):
- dhx8 (DEAH-box helicase 8)
- sf3b1 (splicing factor 3b subunit 1)
- phf5a (PHD finger protein 5A)
- sf3b4 (splicing factor 3b subunit 4)
- sf3b2 (splicing factor 3b subunit 2)
- sf3a1 (splicing factor 3a subunit 1)
- hnrnpa0 (heterogeneous nuclear ribonucleoprotein A0)
- sf3a2 (splicing factor 3a subunit 2)
- snrnp27 (small nuclear ribonucleoprotein, U4/U6.U5 27kDa subunit)
- bcas2 (breast carcinoma amplified sequence 2)
- rnpc3 (RNA binding region (RNP1, RRM) containing 3)
- lsm2 (LSM2 homolog, U6 small nuclear RNA and mRNA degradation associated)
- ddx23 (DEAD-box helicase 23)
- luc7l (LUC7-like)
- bud13 (BUD13 homolog)
- zmat5 (zinc finger, matrin-type 5)
- ppil3 (peptidylprolyl isomerase like 3)
- snrpc (small nuclear ribonucleoprotein polypeptide C)
- htatsf1 (HIV-1 Tat specific factor 1)
- prpf38a (pre-mRNA processing factor 38A)
- ppil2 (peptidylprolyl isomerase like 2)
- xab2 (XPA binding protein 2)
- hnrnpa2b1 (heterogeneous nuclear ribonucleoprotein A2/B1)
- ppie (peptidylprolyl isomerase E (cyclophilin E))
- mfap1 (microfibril associated protein 1)
- prpf6 (pre-mRNA processing factor 6)
- casc3 (CASC3, exon junction complex subunit)
- isy1 (ISY1 splicing factor homolog)
- prpf38b (pre-mRNA processing factor 38B)
- snrpb (small nuclear ribonucleoprotein polypeptides B and B1)
- ess2 (ess-2 splicing factor homolog)
- plrg1 (pleiotropic regulator 1)
- smu1
- cwf19l2 (CWF19 like cell cycle control factor 2)
- prpf39.2 (PRP39 pre-mRNA processing factor 39 homolog, gene 2)
- prpf39 (pre-mRNA processing factor 39)
- rnf113a (ring finger protein 113A)
- lsm3 (LSM3 homolog, U6 small nuclear RNA and mRNA degradation associated)
- zcchc8 (zinc finger CCHC-type containing 8)
- cwc27 (CWC27 spliceosome-associated protein)
- eif4a3 (eukaryotic translation initiation factor 4A3, gene 1)
- wdr83 (WD repeat domain 83)
- snrpd1 (small nuclear ribonucleoprotein D1 polypeptide)
- znf608 (zinc finger protein 608)
- cwc22 (CWC22 homolog, spliceosome-associated protein)
- yju2b (YJU2 splicing factor homolog B)
- rbm8a (RNA binding motif protein 8A)
- cwc25 (CWC25 spliceosome-associated protein homolog)
- snrnp25 (small nuclear ribonucleoprotein, U11/U12 25kDa subunit)
- snrnp35 (small nuclear ribonucleoprotein U11/U12 subunit 35)
- u2af2 (U2 small nuclear RNA auxiliary factor 2)
- snu13 (small nuclear ribonucleoprotein 13)
- dhx16 (DEAH-box helicase 16)
- magoh (mago homolog, exon junction complex subunit)
- prpf19 (pre-mRNA processing factor 19)
- yju2 (YJU2 splicing factor homolog)
- prpf31 (pre-mRNA processing factor 31)
- dhx35 (DEAH-box helicase 35)
- wbp4 (WW domain binding protein 4)
- hnrnpa1 (heterogeneous nuclear ribonucleoprotein A1)
- syf2 (SYF2 pre-mRNA splicing factor)
- pdcd7 (programmed cell death 7)
- frg1 (FSHD region gene 1)
- pnn (pinin, desmosome associated protein)
- snrnp48 (small nuclear ribonucleoprotein, U11/U12 48KDa subunit)
- prpf40b (pre-mRNA processing factor 40B)
- prpf40a (pre-mRNA processing factor 40 homolog A)
- rbmx2 (RNA binding motif protein X-linked 2)
- snrpd2 (small nuclear ribonucleoprotein D2 polypeptide)
- ccdc12 (coiled-coil domain containing 12)
- ppil1 (peptidylprolyl isomerase like 1)
- sf3b5 (splicing factor 3b subunit 5)
- eftud2 (elongation factor Tu GTP binding domain containing 2)
- cwf19l1 (CWF19 like cell cycle control factor 1)
- luc7l3 (LUC7-like 3 pre-mRNA splicing factor)
- zcrb1 (zinc finger CCHC-type and RNA binding motif containing 1)
- hnrnpa3 (heterogeneous nuclear ribonucleoprotein A3)
- luc7l2 (LUC7-like 2 pre-mRNA splicing factor)

GO term: spliceosomal complex
Any of a series of ribonucleoprotein complexes that contain snRNA(s) and small nuclear ribonucleoproteins (snRNPs), and are formed sequentially during the spliceosomal splicing of one or more substrate RNAs, and which also contain the RNA substrate(s) from the initial target RNAs of splicing, the splicing intermediate RNA(s), to the final RNA products. During cis-splicing, the initial target RNA is a single, contiguous RNA transcript, whether mRNA, snoRNA, etc., and the released products are a spliced RNA and an excised intron, generally as a lariat structure. During trans-splicing, there are two initial substrate RNAs, the spliced leader RNA and a pre-mRNA.
Identifier: GO:0005681
Synonyms: spliceosome complex
Parent terms: is a nuclear protein-containing complex; is a ribonucleoprotein complex
Child terms with annotated genes: U2-type spliceosomal complex (39); U12-type spliceosomal complex (11); prespliceosome (15); precatalytic spliceosome (21); catalytic step 1 spliceosome (5); catalytic step 2 spliceosome (46); post-mRNA release spliceosomal complex (7); post-spliceosomal complex (2)
